Organism: Homo sapiens
Source: DisGeNET, all sources
Class: Anatomical Abnormality

Score 0.1 to 0.3 (14):
EZH2 GRIN2A KMT2A RAD21 TRPS1 SMC1A EED SMC3 SUZ12 NIPBL SRPX2 SETD5 HDAC8 NSD1

Disease: Abnormally low-pitched voice
UMLS: C4023915
